# absent seminal vesicle

Organism: Mus musculus (genes given as human orthologs)
Source: Harmonizome dataset MPO Gene-Phenotype Associations
Set type: phenotype
Association: gene-phenotype associations from phenotyping studies of knockout mice
Measurement: association by various assays depending on phenotype

absence of the two folded, sac shaped, glands that is a diverticulum of the ductus deferens (Mammalian Phenotype Ontology, MP_0003642)

Genes (9):
AR, DLG1, EMX2, FGF10, FOXP3, KISS1R, LAMC1, PAX2, TYR

Link: http://www.informatics.jax.org/searches/Phat.cgi?id=MP:0003642
